# protein tyrosine phosphatase activator activity

Organism: Macaca mulatta
Source: Gene Ontology annotations
Aspect: molecular function
Evidence codes: IBA biological aspect of ancestor; IEA electronic annotation

Binds to and increases the activity of a phosphotyrosine phosphatase, an enzyme which catalyzes of the removal of a phosphate group from a tyrosyl phenolic group of a protein.

Genes annotated directly (4):
- PTPA (protein phosphatase 2 phosphatase activator): enables, IEA; IBA
- CD33 (CD33 molecule): enables, IEA
- IGFBP3 (insulin like growth factor binding protein 3): enables, IEA
- VCAN (versican): enables, IEA

Identifier: GO:0008160
Parent terms: is a protein phosphatase activator activity
